Gene set: UCP1
Species: Homo sapiens
Database: Harmonizome dataset Pathway Commons Protein-Protein Interactions
Description: uncoupling protein 1 (mitochondrial, proton carrier). Mitochondrial uncoupling proteins (UCP) are members of the family of mitochondrial anion carrier proteins (MACP). UCPs separate oxidative phosphorylation from ATP synthesis with energy dissipated as heat, also referred to as the mitochondrial proton leak. UCPs facilitate the transfer of anions from the inner to the outer mitochondrial membrane and the return transfer of protons from the outer to the inner mitochondrial membrane. They also reduce the mitochondrial membrane potential in mammalian cells. Tissue specificity occurs for the different UCPs and the exact methods of how UCPs transfer H+/OH- are not known. UCPs contain the three homologous protein domains of MACPs. This gene is expressed only in brown adipose tissue, a specialized tissue which functions to produce heat. [provided by RefSeq, Jul 2008] (NCBI Entrez Gene Database, 7350)
Link: http://www.ncbi.nlm.nih.gov/gene/7350
Set type: interacting protein
Association: protein-protein associations from low-throughput or high-throughput protein-protein interaction data
Measurement: association by data aggregation

Genes (2):
- CIDEA (cell death inducing DFFA like effector a)
- TOMM20 (translocase of outer mitochondrial membrane 20)
